# histone h4-k20 methylation

Organism: Homo sapiens
Source: Harmonizome dataset GO Biological Process Annotations 2015
Set type: biological process

The modification of histone H4 by addition of one or more methyl groups to lysine at position 20 of the histone. (Gene Ontology, GO_0034770)

Genes (7):
- NSD1 (nuclear receptor binding SET domain protein 1)
- NSD2 (nuclear receptor binding SET domain protein 2)
- KMT5B (lysine methyltransferase 5B)
- KMT5C (lysine methyltransferase 5C)
- ARID4A (AT-rich interaction domain 4A)
- BAZ2A (bromodomain adjacent to zinc finger domain 2A)
- ARID4B (AT-rich interaction domain 4B)

Link: http://amigo.geneontology.org/amigo/term/GO:0034770
